# testicular cancer

Organism: Danio rerio
Source: Alliance of Genome Resources disease annotations
Evidence codes: IEA electronic annotation

A male reproductive system cancer that is located in the testicles.

Associated genes (13):
- boka (BCL2 family apoptosis regulator BOK a): implicated via orthology, IEA based on Debcl (Dme)
- slco1d1 (solute carrier organic anion transporter family, member 1D1): marker via orthology, IEA based on SLCO1B3 (Hsa)
- tp73 (tumor protein p73): implicated via orthology, IEA based on p53 (Dme)
- gstp1.1 (glutathione S-transferase pi 1.1): implicated via orthology, IEA based on GSTP1 (Hsa)
- slco1f2 (solute carrier organic anion transporter family, member 1F2): marker via orthology, IEA based on SLCO1B3 (Hsa)
- slco1e1 (solute carrier organic anion transporter family, member 1E1): marker via orthology, IEA based on SLCO1B3 (Hsa)
- pink1 (PTEN induced kinase 1): implicated via orthology, IEA based on Pink1 (Dme)
- tp63 (tumor protein p63): implicated via orthology, IEA based on p53 (Dme)
- gstp1.2 (glutathione S-transferase pi 1.2): implicated via orthology, IEA based on GSTP1 (Hsa)
- casp2 (caspase 2, apoptosis-related cysteine peptidase): implicated via orthology, IEA based on Dronc (Dme)
- slco1f1 (solute carrier organic anion transporter family, member 1F1): marker via orthology, IEA based on SLCO1B3 (Hsa)
- tp53 (tumor protein p53): implicated via orthology, IEA based on p53 (Dme)
- bokb (BCL2 family apoptosis regulator BOK b): implicated via orthology, IEA based on Debcl (Dme)

Further genes annotated to more specific terms (2):
dnaaf1, myd88

Identifier: DOID:2998
Synonyms: cancer of testis; cancer of the testes; childhood neoplasm of the testis; malignant tumor of testis; pediatric testicular neoplasm; testicular cancers
Parent terms: is a endocrine gland cancer; is a male reproductive organ cancer; is a Testicular Neoplasms
Child terms with annotated genes: testicular lymphoma (1); testicular germ cell cancer (1)
